# Inapetyl

Organism: Homo sapiens
Source: DSigDB
Evidence: approved drug, PubChem bioassay activity

Targets (2):
- SLC18A2 (solute carrier family 18 member A2)
- SLC6A2 (solute carrier family 6 member 2)
